Organism: Homo sapiens
Source: ChEA3 tissue library, skin
Content: genes co-expressed with the factor in samples of this tissue

Co-expressed genes (300):
SRP68P1 RP11-97C18.1 CTD-2552B11.3 AKR1B1P8 HNRNPCL4 CTD-3193K9.1 CTD-2503O16.3 PIGPP3 RP3-329A5.1 AC009303.3 RP11-611O2.2 LINC02881 YRDCP1 CTC-512J14.5 NR1I2 SETP11 GAPDHP55 GAPDHP33 MORF4L1P1 MPP3 RP3-467N11.2 RP11-57C19.6 RP11-69M1.4 TMEM244 RP11-40H19.1
TMEM223 TRIM68 RP11-235D19.4 CTD-2193P3.1 PPWD1 FASTKD3 RP11-346E8.1 IQCK NUDT17 KIF9 ORC3 SGCB MRPL3P1 DAP3P1 RP11-810O3.2 DRG1 ANXA7 CRH RP11-33A14.3 RSPH4A PPP1R42 SNRPC PHF5AP1 MTERF3 AC138517.4
GAPDHP15 DNALI1 PSMA6 CTB-152G17.5 ST13P16 PARK7 SPAG8 BBS4 ZFP3 TIMM23 COPS3 CIMIP2A HINT1 ELP4 C1GALT1C1L PPOX OMG DYNLRB2 CCDC81 NQO1 INKA1 WASF4P RPL29P30 FIBP COMMD5
DYNLT5 OR7E122P RP5-905H7.10 H2AZP5 HSPA14 THNSL1 GEMIN2P2 ATP5PB RPS23P2 CTD-2325K12.1 ACY1 VTI1BP4 GLT8D2 ARF4P4 RP3-408N23.4 RP11-96C23.11 PRKRA DDTL RP1-309K20.6 SRI TMEM126A MAIP1 RP11-561C5.7 TTLL9 RP5-1136G2.1
INSL5 ARPC3 PSMD14 ARL1 COPS6 RP11-510I6.2 AGR3 RP11-216N21.1 CTC-398G3.2 HIKESHI VTI1B COLGALT1 RPS3AP29 YBX1P7 CTC-325H20.7 TEX26 RPSAP40 OR13E1P COPB2 RP11-467J12.4 RP11-941H19.2 VN1R51P FUNDC2 SPEF1 COMMD8
SNRPG POMP MTCO1P7 NDUFA6 HCCS CFAP144 EEF1E1 RP11-544A12.5 FAM181A ANO10 CCDC74B SCGB2A1 SLC16A12 RP5-926E3.1 TCP10L EI24P2 RP11-747H12.4 RPL5P22 RP11-747H12.7 SSR2 RPL35AP30 FABP6 RP11-64C12.9 SQSTM1P1 PIGW
RP11-571E6.4 RP11-483M24.2 HMGB1P29 FOSL1P1 TTC29 HNRNPA1P57 C10orf55 SLC5A2 RP11-397P13.7 NHP2P2 SKA2 RP11-308D16.1 C11orf97 GAPDHP19 KDELR3 PHB1P3 APOBEC4 SF3B6 RPL36AP48 SPA17 ZDHHC16 COPS4 CTC-303L1.1 KCTD9P4 AC073109.2
MTND4LP24 CFAP90 GTF2B EXTL2 TPMTP3 C1GALT1C1 TEKT1 RP4-706A16.3 RP13-383K5.4 IMP4 HSP90AA6P TMEM232 ANO7 BOLA2 XRCC6P5 BNIP3P13 RP11-30B1.1 RP5-864K19.6 RPS3AP30 AC004381.6 MTCO3P28 SOD1 GLRX2 ACTG1P21 TMEM106C
RP11-728K20.1 RPL5P21 LRRC9 BLVRA DGCR6 NDUFV2 MTCH2 CCDC175 RANP7 ROPN1L GAPDHP41 MTRNR2L3 RP11-395M19.1 FTSJ1 RP4-718P11.1 MRPS24 ACTP1 CRISP2 MDH1 EMC4 NIFK RP11-435I10.4 TM2D2 SFTPA2 RP11-278L15.6
RPS4XP6 FRMPD2B GSS ZNF547 ESD GYPB PEX3 MTATP6P11 RNPS1P1 MRPL13 PLA2G12AP1 RP11-553K23.2 OCLM HSD17B10 HPF1 MMP19 PSMA4 PSMA2 CD99L2 AP4B1 RAD17P1 TOR1A CHCHD1 ECHS1 MGMT
SPTLC1 RP11-1348G14.7 SNX25P1 CREB3 AXL RP11-321E8.8 C6orf62 RP11-16E23.4 EIF3M FKBP3 PCDHGB4 MYCBP PEMT C6orf118 CTC-260F20.3 ARF4 IFT46 NSUN7 GSTO1 RP11-123C21.2 RP11-292B8.2 RIIAD1 ITGA4 AC010468.1 HMGN2P25
CSPP1 CLIC1 C20orf96 DRC9 PIGK RP11-344N17.15 PPP1R7 RPL23AP38 ECI2 H4C7 MED31 VIPAS39 FABP5P10 DNAI7 DYRK4 YWHAEP1 PLPBP CDC123 TXLNA RP11-756P10.3 IFTAP RP11-203L2.3 C16orf86 RP11-756P10.7 RP11-344N17.3

Transcription factor: ZNF287 (zinc finger protein 287)
